sperm axoneme assembly (GO:0007288)
Drosophila melanogaster, FlyEnrichr library GO Biological Process GeneRIF Predicted zscore

Set type: genes predicted for the term from their co-expression with genes already linked to it

Genes (100):
jar, Lasp, mei-S332, capu, park, kermit, mtsh, topi, HtrA2, Cul3, ms(3)K81, achi, kat-60L1, bb8, Pen, wash, Den1, YME1L, fab1, toc, Pi4KIIalpha, Cdlc2, neb, lobo, ATP7,
orb2, Kank, betaTub85D, RhoGEF3, SAK, eIF4E3, mib2, Root, Acam, Atg16, mud, Acp26Aa, Pcyt2, Klp59D, Vps8, Hsp60C, Cp110, CG14740, Prosalpha6T, Ddx1, chb, Lkb1, Fancm, Ntf-2r, Usp47,
hmw, Prx4, Miro, Srpk79D, tilB, Sirt2, Uch, vis, mil, tio, exu, nesd, Klp59C, Mst77F, rept, CG10298, Ucp4C, MCPH1, Ube3a, bel, tant, Sac1, Pkd2, Prosalpha4T1, gish,
Trap1, yuri, rho-7, knon, Erk7, Drp1, ProtB, garz, CG33791, Rhau, cnn, CSN1a, Ack, twin, Duba, CYLD, Ubi-p63E, GstS1, Wee1, endos, cmb, Strip, ana1, ord, loqs
